Organism: Homo sapiens
Source: miEAA, miRTarBase mature

microRNAs (5):
hsa-miR-99b-5p, hsa-miR-182-3p, hsa-miR-148b-3p, hsa-miR-9-5p, hsa-miR-99a-5p

microRNA set: NOX4
